Gene list: PMC7522985 F1
Species: Homo sapiens
Database: Enrichr library PFOCR Pathways 2023
Study: PMC7522985
Set type: genes read from a pathway figure of a published paper
Resource: https://pfocr.wikipathways.org/

Genes (29):
- PTGS2 (prostaglandin-endoperoxide synthase 2)
- PLA2G10 (phospholipase A2 group X)
- PLP2 (proteolipid protein 2)
- ACSL1 (acyl-CoA synthetase long chain family member 1)
- PLD2 (phospholipase D2)
- ALOX15 (arachidonate 15-lipoxygenase)
- MAG (myelin associated glycoprotein)
- TBXAS1 (thromboxane A synthase 1)
- C2 (complement C2)
- PLA2G4A (phospholipase A2 group IVA)
- GLA (galactosidase alpha)
- ADA (adenosine deaminase)
- PTGDS (prostaglandin D2 synthase)
- FADS1 (fatty acid desaturase 1)
- PLD1 (phospholipase D1)
- PTGES (prostaglandin E synthase)
- PTGIS (prostaglandin I2 synthase)
- MBOAT7 (membrane bound acylglycerophosphatidylinositol O-acyltransferase MBOAT7)
- FADS2 (fatty acid desaturase 2)
- MGLL (monoglyceride lipase)
- LTC4S (leukotriene C4 synthase)
- ACY1 (aminoacylase 1)
- ACSL5 (acyl-CoA synthetase long chain family member 5)
- ACSL4 (acyl-CoA synthetase long chain family member 4)
- ACSL3 (acyl-CoA synthetase long chain family member 3)
- LPCAT3 (lysophosphatidylcholine acyltransferase 3)
- ACSL6 (acyl-CoA synthetase long chain family member 6)
- LTA4H (leukotriene A4 hydrolase)
- PTGS1 (prostaglandin-endoperoxide synthase 1)
